# interleukin-6-mediated signaling pathway

Organism: Xenopus tropicalis
Source: Gene Ontology annotations
Aspect: biological process
Evidence codes: IBA biological aspect of ancestor

The series of molecular signals initiated by interleukin-6 binding to a receptor on the surface of a target cell, and ending with the regulation of a downstream cellular process, e.g. transcription.

Genes annotated directly (1):
- il6 (interleukin 6): involved in, IBA

Identifier: GO:0070102
Synonyms: interleukin-6-mediated signalling pathway
Parent terms: is a cytokine-mediated signaling pathway; part of cellular response to interleukin-6
